GO term: mitochondrial inner membrane
Species: Aspergillus nidulans FGSC A4
Database: Gene Ontology annotations
Description: The inner, i.e. lumen-facing, lipid bilayer of the mitochondrial envelope. It is highly folded to form cristae.
Identifier: GO:0005743
Synonyms: inner mitochondrial membrane; inner mitochondrion membrane; mitochondrion inner membrane
Parent terms: is a organelle inner membrane; is a mitochondrial membrane
Child terms with annotated genes: mitochondrial crista (1); extrinsic component of mitochondrial inner membrane (5); mitochondrial crista junction (1); mitochondrial inner boundary membrane (1); inner mitochondrial membrane protein complex (26); matrix side of mitochondrial inner membrane (1)
Aspect: cellular component
Evidence codes: IBA biological aspect of ancestor; IDA direct assay; IEA electronic annotation; ISS sequence or structural similarity

Genes annotated directly (10):
- ANIA_01093 (dynamin-related GTPase MGM1): located in, IEA | is active in, IEA
- ANIA_03462 (putative mitochondrial translation release factor (RF-1)): is active in, IEA
- ANIA_03657 (exosome catalytic subunit DIS3): is active in, IEA
- ANIA_05356 (carnitine:acyl carnitine antiporter): located in, IDA PMID:11470361; IEA
- ANIA_05588 (i-AAA protease YME1): is active in, IBA; IEA
- ANIA_08059 (translocation channel protein TIM22): located in, IEA | is active in, IEA
- atm1 (ATP-binding cassette Fe/S cluster precursor transporter atm1): is active in, IBA | located in, IEA; ISS
- cox15 (cytochrome c oxidase assembly protein cox15): is active in, IBA; IEA | located in, IEA
- cox16: is active in, IBA | located in, IEA; ISS
- tim50: located in, IEA | is active in, IEA

Genes annotated directly: located in, IEA (113):
- ANIA_08793 (protein carC)
- mic60
- ANIA_07287 (protein acuL)
- ANIA_00309 (COX assembly mitochondrial protein)
- mia40
- guf1
- phb1 (prohibitin subunit PHB1)
- ANIA_00346 (putative mitochondrial carrier protein (Rim2))
- ANIA_02939 (MRS7 family protein)
- ANID_20005 (cytochrome b)
- rip1 (ubiquinol--cytochrome-c reductase catalytic subunit RIP1)
- alxA
- ANIA_03655 (uncharacterized protein)
- ANIA_10250 (uncharacterized protein)
- ANIA_02916 (succinate dehydrogenase)
- ANIA_05629 (NADH-quinone oxidoreductase subunit ndiA)
- ANIA_05132 (putative mitochondrial GTP/GDP transporter Ggc1)
- ANIA_07497 (ETC complex I subunit)
- ANIA_00716 (phosphatidate cytidylyltransferase)
- sdh2 (succinate dehydrogenase iron-sulfur protein subunit SDH2)
- ANIA_11317 (cytochrome c oxidase subunit 7)
- ANIA_06073 (prohibitin subunit PHB2)
- pam17
- atp25
- ANIA_04415 (cytochrome c1 heme lyase CYT2)
- ANID_20007 (NADH-ubiquinone oxidoreductase subunit 1)
- ANIA_00795 (uncharacterized protein)
- ANIA_06690 (putative mitochondrial carrier protein)
- ANIA_07500 (NADH-ubiquinone reductase (H(+)-translocating) ndeA)
- ANIA_04403 (DnaJ domain protein)
- ANIA_08762 (mitochondrial pyruvate carrier family protein)
- ANIA_01523 (F1F0 ATP synthase subunit alpha)
- ANID_20010 (ATP synthase subunit 6)
- mrsA (putative mitochondrial carrier protein)
- tim10
- ANIA_04388 (ubiquinol--cytochrome-c reductase subunit 7)
- ANIA_04250 (putative mitochondrial carrier protein (Ymc1))
- ANIA_11377 (NADH dehydrogenase)
- ANIA_03922 (cytochrome b-c1 complex subunit 9)
- ANIA_10626 (F0F1 ATP synthase subunit alpha)
- ANIA_10879 (holocytochrome c synthase CYC3)
- ANIA_00630 (uncharacterized protein)
- ANIA_00896 (CybS family protein)
- ANIA_04387 (putative mitochondrial carrier protein)
- ANIA_07752 (ferrochelatase HEM15)
- ANIA_06287 (F1F0 ATP synthase subunit 5)
- ANID_20014 (cytochrome c oxidase subunit 1)
- ANIA_05597 (cytochrome b-c1 complex subunit 6 family protein)
- ANIA_01063 (coiled-coil-helix-coiled-coil-helix domain-containing protein)
- ANIA_04842 (SCO family protein)
- AN8690
- pam18 (protein pam18)
- ANIA_03840 (tetrahydrofolate synthase)
- ANIA_01999 (3-demethylubiquinone-9 3-methyltransferase)
- ANIA_11347 (cytochrome c oxidase subunit VIIa)
- ANIA_10553 (cytochrome c oxidase VIIc family protein)
- ANIA_08763 (L51/S25/CI-B8 domain-containing protein)
- ANIA_06557 (putative NADH-ubiquinone oxidoreductase B14 subunit)
- ANIA_08273 (ubiquinol--cytochrome-c reductase subunit 2)
- ANIA_02173 (calcium-binding mitochondrial carrier protein)
- ANIA_03011 (putative NADH-ubiquinone oxidoreductase subunit GRIM-19)
- ANIA_01347 (MICOS complex subunit Mic12 family protein)
- tim44 (protein translocase subunit TIM44)
- cbp4
- ANIA_11487 (NADH dehydrogenase)
- AN3663
- ANIA_03467 (NADH dehydrogenase)
- pam16
- ANIA_10453 (Tim22-complex subunit TIM54)
- ANID_20001 (NADH-ubiquinone oxidoreductase subunit 5)
- coq4 (ubiquinone biosynthesis protein COQ4)
- atp23
- ANIA_10686 (putative mitochondrial carrier protein)
- ANIA_10032 (F1F0 ATP synthase subunit delta)
- ANIA_03068 (uncharacterized protein)
- ANIA_00357 (ubiquinol--cytochrome-c reductase catalytic subunit CYT1)
- ANIA_06279 (carnitine O-acetyltransferase acuJ)
- ANIA_08118 (cytochrome c oxidase subunit VI)
- ANIA_02260 (complex I NDUFA12 subunit family protein)
- ANIA_06841 (putative mitochondrial inner membrane protease subunit 1)
- ANIA_05801 (putative mitochondrial carrier protein)
- tim13 (protein translocase subunit TIM13)
- ANIA_01743 (2-hexaprenyl-6-methoxy-1,4-benzoquinone methyltransferase)
- ANIA_11303 (ATP synthase subunit e)
- ANIA_10823 (putative mitochondrial folate carrier protein Flx1)
- ANIA_10585 (cytochrome c oxidase subunit VIa)
- ANIA_06255 (cytochrome c oxidase subunit VIb)
- ANIA_04753 (cytochrome oxidase assembly protein SHY1)
- ANID_20012 (cytochrome c oxidase subunit 3)
- ANIA_00257 (protein antA)
- ANIA_07671 (putative mitochondrial carrier protein)
- ANIA_06087 (putative mitochondrial carrier protein)
- ANIA_01892 (protein transporter TIM17)
- ANID_20019 (cytochrome c oxidase subunit 2)
- ANIA_07561 (putative NADH-ubiquinone oxidoreductase 12 kda subunit)
- ANIA_00043 (uncharacterized protein)
- ANIA_03412 (Mpv17/PMP22 family protein)
- ANID_20000 (NADH-ubiquinone oxidoreductase subunit 4L)
- ANIA_11278 (MICOS complex subunit MIC10)
- ANIA_03430 (uncharacterized protein)
- ANIA_05971 (complex I NDUFA5 subunit family protein)
- ANID_20004 (hypothetical protein)
- tim9 (protein transporter tim9)
- ANIA_11136 (Tim10/DDP family zinc finger protein)
- tim21 (protein tim21)
- ANIA_07629 (NADH dehydrogenase)
- ANIA_00910 (phosphatidylserine decarboxylase 1)
- ANIA_05670 (uncharacterized protein)
- ANIA_03461 (putative mitochondrial tricarboxylate transporter (Ctp))
- COQ6
- ANIA_03149 (putative mitochondrial inner membrane protease subunit Imp2)
- ANIA_11137 (uncharacterized protein)
- ANIA_07029 (AFG1 family ATPase)

Genes annotated directly: is active in, IBA | located in, IEA (35):
- ANIA_10525 (uncharacterized protein)
- ANIA_08785 (citrin)
- hem14 (oxygen-dependent protoporphyrinogen oxidase)
- tpc1
- ANIA_07304 (coenzyme A transporter)
- ANIA_06297 (cytochrome c oxidase assembly protein)
- atp4 (F1F0 ATP synthase subunit 4)
- ANIA_01917 (protein dicB)
- ANIA_06254 (protein dicA)
- ANIA_06397 (BCS1 and AAA domain-containing protein)
- ANIA_08229 (membrane insertase OXA1)
- ANIA_10568 (pyruvate transporter MPC1)
- ANIA_00870 (putative mitochondrial phosphate carrier protein (Mir1))
- ANIA_02316 (cytochrome c oxidase subunit V)
- yme2 (putative RNA12 protein)
- ANIA_03131 (bifunctional AAA family ATPase chaperone/translocase BCS1)
- ANIA_04386 (ABC1 kinase family protein)
- ANIA_00252 (F1F0 ATP synthase subunit gamma)
- ANIA_06631 (F1F0 ATP synthase subunit d)
- cox5b (cytochrome c oxidase subunit IV)
- ANIA_07549 (BCS1 and AAA domain-containing protein)
- ANIA_04977 (electron-transferring-flavoprotein dehydrogenase)
- ANIA_05786 (mitochondrial distribution and morphology protein)
- ANIA_11304 (uncharacterized protein)
- ANIA_02977 (putative mitochondrial phosphate carrier protein)
- ANIA_04064 (ADP/ATP carrier protein)
- she9 (protein she9)
- ANIA_02185 (ribonuclease)
- ANIA_00066 (putative mitochondrial oxaloacetate transporter (Oac))
- COQ7
- ANIA_07826 (CorA family magnesium transporter)
- ANIA_11499 (ATP synthase subunit epsilon family protein)
- ANIA_10782 (putative mitochondrial phosphate transporter Pic2)
- ANIA_10172 (putative mitochondrial 2-oxodicarboxylate carrier protein)
- ANIA_11107 (CorA family magnesium transporter)

Genes annotated directly: is active in, IBA (27):
ausN, ANIA_01066, ANIA_10609, hsp60, ANIA_10018, aim24, ANIA_04046, ANIA_07233, ANIA_01230, ANIA_01022, ANIA_10445, ANIA_03228, ANIA_01372, lbsA, ANIA_05724, ANIA_02720, ANIA_06593, ANIA_02414, ANIA_01850, ANIA_05969, ANIA_04309, ANIA_10569, ANIA_05909, ANIA_04508, ANIA_03738,
ANIA_01269, ANIA_04307

Further genes annotated to more specific terms (6):
ANIA_04162, ANIA_04557, ANIA_04633, ANIA_06348, ANIA_10340, grpE
